microRNA set: CTC-429P9.4
Species: Homo sapiens
Database: miEAA, NPInter mature

microRNAs (22):
hsa-miR-138-2-3p, hsa-miR-141-3p, hsa-miR-145-3p, hsa-miR-181b-3p, hsa-miR-187-3p, hsa-miR-200a-5p, hsa-miR-224-5p, hsa-miR-296-3p, hsa-miR-29b-2-5p, hsa-miR-302a-3p, hsa-miR-302b-3p, hsa-miR-331-3p, hsa-miR-367-3p, hsa-miR-4262, hsa-miR-485-3p, hsa-miR-493-5p, hsa-miR-494-3p, hsa-miR-5195-3p, hsa-miR-543, hsa-miR-665, hsa-miR-6884-5p, hsa-miR-7-2-3p
